# PMC3893930 F2

Organism: Homo sapiens
Source: Enrichr library PFOCR Pathways 2023
Set type: genes read from a pathway figure of a published paper
Resource: https://pfocr.wikipathways.org/

Genes (9):
- FLI1 (Fli-1 proto-oncogene, ETS transcription factor)
- RICTOR (RPTOR independent companion of MTOR complex 2)
- RHEB (Ras homolog, mTORC1 binding)
- GRB2 (growth factor receptor bound protein 2)
- IGF1R (insulin like growth factor 1 receptor)
- MTOR (mechanistic target of rapamycin kinase)
- TSC2 (TSC complex subunit 2)
- TSC1 (TSC complex subunit 1)
- IGF1 (insulin like growth factor 1)

Study: PMC3893930
